# VLMC L1-5 PDGFRA COLEC12 - Brain

Organism: Homo sapiens
Source: Enrichr library HuBMAP ASCTplusB augmented 2022
Set type: marker genes of a cell type
Resource: https://hubmapconsortium.github.io/ccf-asct-reporter/

Genes (102):
- ACACB (acetyl-CoA carboxylase beta)
- ADAMTS12 (ADAM metallopeptidase with thrombospondin type 1 motif 12)
- ALDH2 (aldehyde dehydrogenase 2 family member)
- ALDH6A1 (aldehyde dehydrogenase 6 family member A1)
- ANXA2 (annexin A2)
- AP4S1 (adaptor related protein complex 4 subunit sigma 1)
- ARSG (arylsulfatase G)
- BCAS3 (BCAS3 microtubule associated cell migration factor)
- CA5B (carbonic anhydrase 5B)
- CALCRL (calcitonin receptor like receptor)
- CCDC80 (coiled-coil domain containing 80)
- CCN2 (cellular communication network factor 2)
- CD248 (CD248 molecule)
- CGNL1 (cingulin like 1)
- CLEC1A (C-type lectin domain family 1 member A)
- COL1A1 (collagen type I alpha 1 chain)
- COL1A2 (collagen type I alpha 2 chain)
- COL3A1 (collagen type III alpha 1 chain)
- COL5A1 (collagen type V alpha 1 chain)
- COL5A2 (collagen type V alpha 2 chain)
- COL6A2 (collagen type VI alpha 2 chain)
- COL6A3 (collagen type VI alpha 3 chain)
- COLEC12 (collectin subfamily member 12)
- CPAMD8 (C3 and PZP like alpha-2-macroglobulin domain containing 8)
- CPQ (carboxypeptidase Q)
- CREBRF (CREB3 regulatory factor)
- CRISPLD2 (cysteine rich secretory protein LCCL domain containing 2)
- CRPPA (CDP-L-ribitol pyrophosphorylase A)
- CTD-2245F17.3
- DAPK2 (death associated protein kinase 2)
- DCN (decorin)
- EDNRA (endothelin receptor type A)
- ETFBKMT (electron transfer flavoprotein subunit beta lysine methyltransferase)
- EVC2 (EvC ciliary complex subunit 2)
- FAM114A1 (family with sequence similarity 114 member A1)
- FBN1 (fibrillin 1)
- FBXL20 (F-box and leucine rich repeat protein 20)
- FHIT (fragile histidine triad diadenosine triphosphatase)
- FILIP1 (filamin A interacting protein 1)
- FLT1 (fms related receptor tyrosine kinase 1)
- FN1 (fibronectin 1)
- FOXL1 (forkhead box L1)
- FSTL1 (follistatin like 1)
- GASK1B (golgi associated kinase 1B)
- GPX8 (glutathione peroxidase 8 (putative))
- HIF3A (hypoxia inducible factor 3 subunit alpha)
- HINFP (histone H4 transcription factor)
- HMCN1 (hemicentin 1)
- HSPG2 (heparan sulfate proteoglycan 2)
- HVCN1 (hydrogen voltage gated channel 1)
- INSR (insulin receptor)
- ITGA8 (integrin subunit alpha 8)
- ITIH5 (inter-alpha-trypsin inhibitor heavy chain 5)
- KANK2 (KN motif and ankyrin repeat domains 2)
- KCNE3 (potassium voltage-gated channel subfamily E regulatory subunit 3)
- LOXL1 (lysyl oxidase like 1)
- LOXL2 (lysyl oxidase like 2)
- LTBP1 (latent transforming growth factor beta binding protein 1)
- LTBP2 (latent transforming growth factor beta binding protein 2)
- LUM (lumican)
- MANSC1 (MANSC domain containing 1)
- MFAP4 (microfibril associated protein 4)
- MINDY2 (MINDY lysine 48 deubiquitinase 2)
- MMP14 (matrix metallopeptidase 14)
- MMP2 (matrix metallopeptidase 2)
- NID2 (nidogen 2)
- OLFML1 (olfactomedin like 1)
- OLFML2A (olfactomedin like 2A)
- PHYHD1 (phytanoyl-CoA dioxygenase domain containing 1)
- PIK3C3 (phosphatidylinositol 3-kinase catalytic subunit type 3)
- PLXDC2 (plexin domain containing 2)
- PNPLA4 (patatin like domain 4, phospholipase and triacylglycerol lipase)
- PXMP4 (peroxisomal membrane protein 4)
- QTMAN (queuosine-tRNA mannosyltransferase)
- RASGRP3 (RAS guanyl releasing protein 3)
- RBPMS (RNA binding protein, mRNA processing factor)
- RCSD1 (RCSD domain containing 1)
- RILPL1 (Rab interacting lysosomal protein like 1)
- SEC14L6 (SEC14 like lipid binding 6)
- SERPINE1 (serpin family E member 1)
- SERPINH1 (serpin family H member 1)
- SGK3 (serum/glucocorticoid regulated kinase family member 3)
- SHE (Src homology 2 domain containing E)
- SIRT5 (sirtuin 5)
- SLC30A4 (solute carrier family 30 member 4)
- SNAI2 (snail family transcriptional repressor 2)
- SULT1C4 (sulfotransferase family 1C member 4)
- SVIL (supervillin)
- SYNPO2 (synaptopodin 2)
- TBX15 (T-box transcription factor 15)
- TGFBI (transforming growth factor beta induced)
- TPM1 (tropomyosin 1)
- TTC7B (tetratricopeptide repeat domain 7B)
- USHBP1 (USH1 protein network component harmonin binding protein 1)
- ZNF273 (zinc finger protein 273)
- ZNF280D (zinc finger protein 280D)
- ZNF347 (zinc finger protein 347)
- ZNF383 (zinc finger protein 383)
- ZNF506 (zinc finger protein 506)
- ZNF626 (zinc finger protein 626)
- ZNF630 (zinc finger protein 630)
- ZNF83 (zinc finger protein 83)
